Organism: Homo sapiens
Source: ChEA3 tissue library, prostate
Content: genes co-expressed with the factor in samples of this tissue

Co-expressed genes (300):
ZNF432, ZNF587, ZNF587B, ZNF814, NKTR, CFLAR, ZNF417, GK5, SHPRH, ZNF875, ZNF493, RGPD6, NPIPB4, ARID1B, ZNF562, SMAD2, ZNF577, TNRC6B, PHC3, MPDZ, HOOK3, MDM4, SMG1, AC073333.1, N4BP2L2,
ENOSF1, AC009060.1, ANKRD36, REV3L, FARP1, CCDC125, RP11-274B21.1, SLC25A27, ARL17B, UTRN, AGO3, AL136097.1, LRCH3, DDX17, ZNF586, MBD5, TVP23C, ZNF431, BAZ2B, ATXN3, NOTCH2NLA, PLEKHA5, INO80D, RP11-124L9.2, CATSPER2,
CSPG4P12, GTF2IRD2, CHD2, MPV17L, RGPD5, ZNF83, RP11-437B10.1, ZNF891, ZNF440, CPLANE1, ZNF506, ACOT11, FAM241A, BLTP1, ABCA5, SMG1P1, WDR27, ZNF483, RBM47, ZNF224, ZNF333, SPDYE16, TET2, DPY19L3, NPHP3,
LPP, FBXL20, ARHGEF38, ZNF331, ZNF445, ZNF160, GCC2, ZFP14, POLR2J3, TSHZ2, SMG1P3, CC2D2A, HELB, CA5B, AC074141.3, GOLGB1, ZNF708, ZNF621, ZNF552, ZNF532, AMN1, WTIP, STAG3, APOL4, ZBTB20,
CARINH, PAPPA, RP11-188C12.2, MYO9A, SECISBP2, FGF13, AHI1, CDKL5, AKR1B15, PLA2R1, KANSL1, CFAP44, MLYCD, UBN2, ZNF33A, SMG1P7, POU5F2, AC092881.1, SLC22A5, TAB3, LRP2BP, REL, LRRTM2, OGT, SORBS2,
ERVW-1, RP11-347C12.1, ATXN1, GRK3, ZMAT1, CHD9, ZNF649, ZNF549, ALMS1, NEDD4, UBAP1L, AFF1, GARRE1, RP11-226E21.4, AP000347.2, C2CD3, ZNF667, AF111168.1, NOPCHAP1, RORA, B4GALNT2, ALG11, ATXN7, CFAP70, TPM3P9,
NFIB, RGPD8, ARIH1, DMD, INTS6, HERC2P9, FAM227A, ZNF528, KLRD1, HLA-DQA1, UNC80, USF3, RP11-10O17.1, USP34, RASGEF1B, ATP9B, MORC4, ZKSCAN1, AL023806.1, SBF2, PFN1P2, MRTFB, CARD8, ABI2, TSSC2,
LRRC37A3, OGG1, ZNF283, RP11-1023L17.1, BIRC6, ZNF280D, TTC3, ZNF793, C12orf76, ALPK1, PHF21B, PIKFYVE, ZNF407, GOLGA4, PCSK7, CCSER1, AAK1, NPIPB5, CACNB4, CENPC, OLA1P3, TCAF2, ZNF26, FSIP2, FAM221A,
SLC27A5, FRMD4A, CYB5R4, UTY, OPHN1, ASH1L, AC109486.1, BRWD1, MAGI2, ACSM2A, AC006116.20, RPAP2, VMP1, ZNF233, MED28, KYNU, RREB1, VPS53, ATAD2B, SPATA31G1, ZNF439, ZNF235, ZNF808, ZNF37BP, IRGQ,
ZNF277, PCCA, PSMG4, CNKSR3, SLC35E3, PDE6A, AC017081.1, AC017081.3, ZNF559-ZNF177, SYTL4, RUFY3, PARD3B, DIP2A, FAM47E, EFHC1, ZNF264, ATM, HYPK, PCDHGA6, ABCA9, PBOV1, WDPCP, ZSCAN30, TIGD1, ORC4,
TAS2R30, RP11-9J18.1, ZNF507, THADA, MACF1, KANSL1L, FRK, ZNF292, PNISR, TMEM212, DPY19L2P2, CHD6, ANKRD44, MON2, DIP2C-AS1, CLN5, ICA1L, ZNF606, NIBAN3, CRYBB2P1, TEX9, KMT2C, NME9, AASS, GSDMB,
CEP43, NBPF9, SPDYA, RSKR, TNRC6A, GOLGA2P5, ZNF765, PCDHGA8, C8orf34, GPATCH2L, L3MBTL1, UNC5C, C4BPB, ZNF470, SLC60A2, ZNF780B, KMT2A, EXOSC6, ZNF611, ZNF320, BMS1P1, TXLNGY, PLEKHM3, FAM120B, ELK4

Transcription factor: ZNF841 (zinc finger protein 841)
